GO term: DNA-methyltransferase activity
Species: Xenopus tropicalis
Database: Gene Ontology annotations
Description: Catalysis of the transfer of a methyl group to a DNA molecule.
Identifier: GO:0009008
Synonyms: deoxyribonucleate methylase activity; deoxyribonucleate methyltransferase activity; deoxyribonucleic acid methylase activity; deoxyribonucleic acid methyltransferase activity; DNA methyltransferase activity; DNA transmethylase activity
Parent terms: is a methyltransferase activity; is a catalytic activity, acting on DNA
Child terms with annotated genes: DNA (cytosine-5-)-methyltransferase activity (4); site-specific DNA-methyltransferase (adenine-specific) activity (1)
Aspect: molecular function
Evidence codes: IEA electronic annotation

Genes annotated directly (1):
- dnmt1 (DNA methyltransferase 1): enables, IEA

Further genes annotated to more specific terms (4):
- dnmt3a (DNA (cytosine-5-)-methyltransferase 3 alpha)
- mettl4 (methyltransferase 4, N6-adenosine)
- dnmt3al (DNA (cytosine-5)-methyltransferase 3A like)
- trdmt1 (tRNA aspartic acid methyltransferase 1)
